# Arp2/3 complex binding (GO:0071933)

Organism: Mus musculus
Source: miEAA, GO Annotations indirect mature

microRNAs (34):
- mmu-miR-684
- mmu-miR-466n-5p
- mmu-miR-223-3p
- mmu-miR-7b-5p
- mmu-miR-760-5p
- mmu-miR-466m-5p
- mmu-miR-301b-3p
- mmu-miR-758-3p
- mmu-miR-9-5p
- mmu-miR-190a-5p
- mmu-miR-351-5p
- mmu-miR-125a-5p
- mmu-miR-541-5p
- mmu-miR-344-3p
- mmu-miR-466d-5p
- mmu-miR-344c-3p
- mmu-miR-136-5p
- mmu-miR-466a-5p
- mmu-miR-15a-5p
- mmu-miR-466j
- mmu-miR-669m-5p
- mmu-miR-125b-5p
- mmu-miR-466h-5p
- mmu-miR-34b-5p
- mmu-miR-466i-5p
- mmu-miR-466e-5p
- mmu-miR-466k
- mmu-miR-466l-5p
- mmu-miR-324-3p
- mmu-miR-1187
- mmu-miR-340-5p
- mmu-miR-466p-5p
- mmu-miR-26a-5p
- mmu-miR-34a-5p
